negative regulation of TORC2 signaling
Nakaseomyces glabratus CBS 138, Gene Ontology annotations

Any process that stops, prevents or reduces the frequency, rate or extent of TORC2 signaling.

Identifier: GO:1903940
Synonyms: down regulation of TORC2 signal transduction; down regulation of TORC2 signaling; down-regulation of TORC2 signal transduction; down-regulation of TORC2 signaling; downregulation of TORC2 signal transduction; downregulation of TORC2 signaling
Parent terms: is a negative regulation of TOR signaling; is a regulation of TORC2 signaling
Regulates: negatively regulates TORC2 signaling
Aspect: biological process
Evidence codes: IEA electronic annotation

Genes annotated directly (1):
- YPK2 (putative protein kinase YPK2): acts upstream of or within, IEA
